Relations of Homo sapiens TBRG4 in curated interaction databases, through Pathway Commons

TBRG4 interacts with AARS2 (BioGRID) [PMID 32877691, 34079125]; ABCB7 (BioGRID) [PMID 32877691]; ACAD9 (BioGRID) [PMID 32877691]; ACAT1 (BioGRID) [PMID 32877691]; ACOT1 (BioGRID) [PMID 32877691]; ACOT2 (BioGRID) [PMID 32877691]; ACOT9 (BioGRID) [PMID 32877691]; ACSM5 (BioGRID) [PMID 33961781]; AFG3L2 (BioGRID) [PMID 32877691]; AGTRAP (IntAct/BioGRID) [PMID 25416956, 32296183]; AK3 (BioGRID) [PMID 32877691]; AK4 (BioGRID) [PMID 32877691]; ALAS1 (BioGRID) [PMID 32877691]; ALDH2 (BioGRID) [PMID 32877691]; ALDH4A1 (BioGRID) [PMID 32877691]; ALDH5A1 (BioGRID) [PMID 32877691]; AMACR (BioGRID) [PMID 33961781]; ANGEL2 (BioGRID) [PMID 32877691]; ANLN (BioGRID) [PMID 31586073]; APEX1 (BioGRID) [PMID 28986522]; ASAP2 (IntAct/BioGRID) [PMID 17353931]; ATP5F1B (BioGRID) [PMID 32877691]; ATP5F1D (BioGRID) [PMID 32877691]; ATP5IF1 (BioGRID) [PMID 32877691]; ATP5MF-PTCD1 (BioGRID) [PMID 32877691].
TBRG4 interacts with ATP5MG (BioGRID) [PMID 32877691]; ATP5PB (BioGRID) [PMID 32877691]; ATP5PD (BioGRID) [PMID 32877691]; ATP5PF (BioGRID) [PMID 32877691]; ATP5PO (BioGRID) [PMID 32877691]; ATPAF1 (BioGRID) [PMID 32877691]; BCL2L14 (IntAct/BioGRID) [PMID 30833792]; BCS1L (BioGRID) [PMID 32877691]; BICD2 (IntAct/BioGRID) [PMID 32296183]; BSG (IntAct/BioGRID) [PMID 26186194, 28514442, 33961781]; BSND (IntAct/BioGRID) [PMID 32296183]; BTNL9 (BioGRID) [PMID 33961781]; C15orf48 (BioGRID) [PMID 27499296]; C9orf78 (BioGRID) [PMID 35241646]; CA14 (BioGRID) [PMID 33961781]; CALCOCO2 (IntAct/BioGRID) [PMID 25416956]; CARS2 (BioGRID) [PMID 32877691]; CCDC47 (BioGRID) [PMID 35271311]; CD27 (BioGRID) [PMID 33961781]; CD274 (BioGRID) [PMID 32941674]; CD70 (IntAct/BioGRID) [PMID 28514442, 33961781]; CD74 (IntAct/BioGRID) [PMID 30833792]; CD79B (IntAct/BioGRID) [PMID 28514442, 33961781]; CD80 (BioGRID) [PMID 33961781]; CD83 (IntAct/BioGRID) [PMID 28514442, 33961781].
TBRG4 interacts with CDK5RAP1 (BioGRID) [PMID 32877691]; CDR2L (IntAct/BioGRID) [PMID 32296183]; CFTR (IntAct) [PMID 26618866, 36012204]; CISD3 (BioGRID) [PMID 27499296]; CLPP (BioGRID) [PMID 31056398, 32628020]; CLPX (BioGRID) [PMID 32877691]; CMTM4 (IntAct/BioGRID) [PMID 32296183]; CMTM5 (IntAct/BioGRID) [PMID 32296183]; COMTD1 (BioGRID) [PMID 33961781]; COQ5 (BioGRID) [PMID 32877691]; COQ9 (BioGRID) [PMID 27499296]; COX4I1 (BioGRID) [PMID 32877691]; COX5A (BioGRID) [PMID 32877691]; COX8A (BioGRID) [PMID 34079125]; CS (BioGRID) [PMID 32877691, 34079125]; CXCR4 (BioGRID) [PMID 33961781]; CYB5B (BioGRID) [PMID 33961781]; DAP3 (BioGRID) [PMID 32877691]; DBT (BioGRID) [PMID 32877691]; DDRGK1 (BioGRID) [PMID 32807901]; DERL2 (BioGRID) [PMID 33961781]; DGCR2 (BioGRID) [PMID 33961781]; DHX30 (BioGRID) [PMID 32877691]; DHX36 (BioGRID) [PMID 32877691]; DLAT (BioGRID) [PMID 32877691].
TBRG4 interacts with DLST (BioGRID) [PMID 32877691]; EARS2 (BioGRID) [PMID 32877691]; ECHS1 (BioGRID) [PMID 32877691]; ECI2 (BioGRID) [PMID 32877691]; ECSIT (BioGRID) [PMID 32877691]; EFNA4 (BioGRID) [PMID 33961781]; EFTUD2 (BioGRID) [PMID 28515276]; EGFR (IntAct/BioGRID) [PMID 15657067, 23956138]; EIF2AK2 (BioGRID) [PMID 32877691]; ELAC2 (BioGRID) [PMID 32877691]; ERAL1 (BioGRID) [PMID 32877691]; ESR2 (BioGRID) [PMID 29509190]; ETFA (BioGRID) [PMID 32877691]; ETFB (BioGRID) [PMID 32877691]; FA2H (BioGRID) [PMID 33961781]; FAHD1 (BioGRID) [PMID 33961781]; FAM114A2 (IntAct/BioGRID) [PMID 32296183]; FAM174A (BioGRID) [PMID 33961781]; FAM234A (BioGRID) [PMID 33961781]; FAM234B (IntAct/BioGRID) [PMID 28514442, 33961781]; FAM9B (IntAct/BioGRID) [PMID 25416956]; FASTKD2 (BioGRID) [PMID 32877691]; FASTKD5 (BioGRID) [PMID 32877691]; FFAR1 (BioGRID) [PMID 33961781]; FIS1 (BioGRID) [PMID 33961781].
TBRG4 interacts with FLAD1 (BioGRID) [PMID 32877691]; FRRS1L (IntAct/BioGRID) [PMID 28514442, 33961781]; GADD45GIP1 (BioGRID) [PMID 32877691]; GARS1 (BioGRID) [PMID 32877691]; GATB (BioGRID) [PMID 32877691]; GATC (BioGRID) [PMID 32877691]; GATD3 (BioGRID) [PMID 32877691]; GCDH (BioGRID) [PMID 32877691]; GFM1 (BioGRID) [PMID 32877691]; GLS (BioGRID) [PMID 32877691]; GLUD1 (BioGRID) [PMID 32877691]; GPR17 (BioGRID) [PMID 33961781]; GPR182 (BioGRID) [PMID 33961781]; GPR45 (BioGRID) [PMID 33961781]; GPRASP2 (IntAct/BioGRID) [PMID 32296183]; GRSF1 (BioGRID) [PMID 32877691]; GTPBP10 (BioGRID) [PMID 32877691]; GUF1 (BioGRID) [PMID 32877691]; GYPA (BioGRID) [PMID 33961781]; H2AC6 (BioGRID) [PMID 32877691]; HADH (BioGRID) [PMID 32877691]; HADHA (BioGRID) [PMID 32877691]; HARS2 (BioGRID) [PMID 32877691]; HCST (BioGRID) [PMID 33961781]; HIBCH (BioGRID) [PMID 32877691].
TBRG4 interacts with HINT2 (BioGRID) [PMID 32877691]; HNRNPA3 (BioGRID) [PMID 32877691]; HNRNPAB (BioGRID) [PMID 32877691]; HNRNPDL (BioGRID) [PMID 32877691]; HNRNPL (BioGRID) [PMID 32877691]; HNRNPR (BioGRID) [PMID 32877691]; HNRNPUL1 (BioGRID) [PMID 32877691]; HSD17B10 (BioGRID) [PMID 32877691]; HSD17B13 (IntAct/BioGRID) [PMID 32296183]; HSDL2 (BioGRID) [PMID 32877691]; HSPA9 (BioGRID) [PMID 32877691]; HSPD1 (BioGRID) [PMID 32877691]; HSPE1 (BioGRID) [PMID 32877691]; IARS2 (BioGRID) [PMID 32877691]; IBA57 (BioGRID) [PMID 32877691]; IGHM (BioGRID) [PMID 33961781]; IGSF8 (IntAct/BioGRID) [PMID 26186194, 28514442, 33961781]; ILF3 (BioGRID) [PMID 32877691]; IMMP2L (IntAct/BioGRID) [PMID 31617661]; ISCA1 (BioGRID) [PMID 32877691]; KGD4 (BioGRID) [PMID 32877691]; KHDRBS1 (BioGRID) [PMID 32877691]; KIF14 (BioGRID) [PMID 31586073]; KRT27 (IntAct/BioGRID) [PMID 32296183]; LAMP3 (IntAct/BioGRID) [PMID 28514442, 33961781].
TBRG4 interacts with LARS2 (BioGRID) [PMID 32877691]; LETM1 (BioGRID) [PMID 32877691]; LIME1 (IntAct/BioGRID) [PMID 32296183]; LMBR1L (BioGRID) [PMID 31073040]; LMNA (BioGRID) [PMID 32344865]; LONP1 (BioGRID) [PMID 32877691]; LRPPRC (BioGRID) [PMID 32877691]; LYPD3 (IntAct/BioGRID) [PMID 26186194, 28514442, 33961781]; LYPLAL1 (BioGRID) [PMID 32877691]; LYRM4 (BioGRID) [PMID 32877691]; MAL2 (IntAct/BioGRID) [PMID 25416956]; MALSU1 (BioGRID) [PMID 32877691]; MAS1 (IntAct/BioGRID) [PMID 28514442]; MCM2 (BioGRID) [PMID 25963833]; MCUR1 (BioGRID) [PMID 32877691]; MDH2 (BioGRID) [PMID 32877691]; ME2 (BioGRID) [PMID 32877691]; MEOX2 (BioGRID) [PMID 32296183]; METTL15 (BioGRID) [PMID 32877691]; MFSD4A (BioGRID) [PMID 33961781]; MGME1 (BioGRID) [PMID 32877691]; MKI67 (IntAct/BioGRID) [PMID 26949251]; MMAB (BioGRID) [PMID 32877691]; MOV10 (BioGRID) [PMID 22658674]; MRM3 (BioGRID) [PMID 32877691].
TBRG4 interacts with MRPL1 (BioGRID) [PMID 32877691]; MRPL10 (BioGRID) [PMID 32877691]; MRPL12 (IntAct/BioGRID) [PMID 28514442, 32877691, 33961781]; MRPL13 (BioGRID) [PMID 32877691]; MRPL14 (BioGRID) [PMID 32877691]; MRPL15 (BioGRID) [PMID 32877691]; MRPL16 (BioGRID) [PMID 32877691]; MRPL17 (BioGRID) [PMID 32877691]; MRPL18 (BioGRID) [PMID 32877691]; MRPL19 (BioGRID) [PMID 32877691]; MRPL2 (BioGRID) [PMID 32877691]; MRPL20 (BioGRID) [PMID 32877691]; MRPL21 (BioGRID) [PMID 32877691]; MRPL22 (BioGRID) [PMID 32877691]; MRPL23 (BioGRID) [PMID 32877691]; MRPL24 (BioGRID) [PMID 32877691]; MRPL27 (BioGRID) [PMID 32877691]; MRPL28 (BioGRID) [PMID 32877691]; MRPL3 (BioGRID) [PMID 32877691]; MRPL30 (BioGRID) [PMID 32877691]; MRPL37 (BioGRID) [PMID 32877691]; MRPL38 (BioGRID) [PMID 32877691]; MRPL39 (BioGRID) [PMID 32877691]; MRPL4 (BioGRID) [PMID 32877691]; MRPL40 (BioGRID) [PMID 32877691].
TBRG4 interacts with MRPL41 (BioGRID) [PMID 32877691]; MRPL42 (BioGRID) [PMID 32877691]; MRPL43 (BioGRID) [PMID 32877691]; MRPL44 (BioGRID) [PMID 32877691]; MRPL45 (BioGRID) [PMID 32877691]; MRPL46 (BioGRID) [PMID 32877691]; MRPL47 (BioGRID) [PMID 32877691]; MRPL48 (BioGRID) [PMID 32877691]; MRPL49 (BioGRID) [PMID 32877691]; MRPL50 (BioGRID) [PMID 32877691]; MRPL51 (BioGRID) [PMID 32877691]; MRPL52 (BioGRID) [PMID 32877691]; MRPL53 (BioGRID) [PMID 32877691]; MRPL55 (BioGRID) [PMID 32877691]; MRPL58 (BioGRID) [PMID 32877691]; MRPL9 (BioGRID) [PMID 32877691]; MRPS10 (BioGRID) [PMID 32877691]; MRPS11 (BioGRID) [PMID 32877691]; MRPS14 (BioGRID) [PMID 32877691]; MRPS16 (BioGRID) [PMID 32877691]; MRPS17 (BioGRID) [PMID 32877691]; MRPS18A (BioGRID) [PMID 32877691]; MRPS18B (BioGRID) [PMID 32877691]; MRPS18C (BioGRID) [PMID 32877691]; MRPS2 (BioGRID) [PMID 32877691].
TBRG4 interacts with MRPS21 (BioGRID) [PMID 32877691]; MRPS22 (BioGRID) [PMID 32877691]; MRPS23 (BioGRID) [PMID 32877691]; MRPS24 (BioGRID) [PMID 32877691]; MRPS25 (BioGRID) [PMID 32877691]; MRPS26 (BioGRID) [PMID 32877691]; MRPS27 (BioGRID) [PMID 32877691]; MRPS28 (BioGRID) [PMID 32877691]; MRPS30 (BioGRID) [PMID 32877691]; MRPS31 (BioGRID) [PMID 32877691]; MRPS33 (BioGRID) [PMID 32877691]; MRPS34 (BioGRID) [PMID 32877691]; MRPS35 (BioGRID) [PMID 32877691]; MRPS5 (BioGRID) [PMID 32877691]; MRPS6 (BioGRID) [PMID 32877691]; MRPS7 (BioGRID) [PMID 32877691]; MRPS9 (BioGRID) [PMID 32877691]; MT-CO2 (BioGRID) [PMID 32877691]; MTERF3 (BioGRID) [PMID 32877691]; MTHFD1L (BioGRID) [PMID 32877691]; MTIF2 (BioGRID) [PMID 32877691]; MTMR4 (IntAct) [PMID 17353931]; MTNAP1 (BioGRID) [PMID 32877691]; MTPAP (BioGRID) [PMID 32877691]; NARS2 (BioGRID) [PMID 32877691].
TBRG4 interacts with NCOA5 (BioGRID) [PMID 32877691]; NDUFA12 (BioGRID) [PMID 32877691]; NDUFA2 (BioGRID) [PMID 32877691]; NDUFA4 (BioGRID) [PMID 27499296]; NDUFA5 (BioGRID) [PMID 32877691]; NDUFA6 (BioGRID) [PMID 32877691]; NDUFA7 (BioGRID) [PMID 32877691]; NDUFA9 (BioGRID) [PMID 32877691]; NDUFAB1 (BioGRID) [PMID 32877691]; NDUFAF1 (BioGRID) [PMID 32877691]; NDUFAF2 (BioGRID) [PMID 32877691]; NDUFAF3 (BioGRID) [PMID 32877691]; NDUFAF4 (BioGRID) [PMID 32877691]; NDUFAF5 (BioGRID) [PMID 32877691]; NDUFS1 (BioGRID) [PMID 32877691]; NDUFS2 (BioGRID) [PMID 32877691]; NDUFS3 (BioGRID) [PMID 32877691]; NDUFS4 (BioGRID) [PMID 32877691]; NDUFS6 (BioGRID) [PMID 32877691]; NDUFS7 (BioGRID) [PMID 32877691]; NDUFS8 (BioGRID) [PMID 32877691]; NDUFV1 (BioGRID) [PMID 32877691]; NDUFV2 (BioGRID) [PMID 32877691]; NDUFV3 (BioGRID) [PMID 32877691]; NFS1 (BioGRID) [PMID 32877691].
TBRG4 interacts with NGRN (BioGRID) [PMID 32877691]; NIPSNAP1 (BioGRID) [PMID 32877691]; NME4 (BioGRID) [PMID 32877691]; NNT (BioGRID) [PMID 32877691]; NPTN (BioGRID) [PMID 33961781]; NR2C2 (BioGRID) [PMID 30463901]; NR3C1 (BioGRID) [PMID 31182584]; NT5C3A (IntAct/BioGRID) [PMID 30833792]; NT5DC2 (BioGRID) [PMID 32877691]; NTRK1 (BioGRID) [PMID 25921289]; NUBPL (BioGRID) [PMID 32877691]; OAT (BioGRID) [PMID 32877691]; OGDH (BioGRID) [PMID 32877691]; OPALIN (BioGRID) [PMID 33961781]; OTULIN (BioGRID) [PMID 36398858]; OXA1L (BioGRID) [PMID 32877691]; P2RY10 (BioGRID) [PMID 33961781]; PACC1 (IntAct/BioGRID) [PMID 28514442, 33961781]; PAK4 (IntAct) [PMID 29100370]; PAM16 (BioGRID) [PMID 32877691]; PDE12 (BioGRID) [PMID 32877691]; PDHA1 (BioGRID) [PMID 32877691, 34079125]; PDHB (BioGRID) [PMID 32877691]; PDHX (BioGRID) [PMID 32877691]; PDK1 (BioGRID) [PMID 32877691].
TBRG4 interacts with PDK3 (BioGRID) [PMID 32877691]; PDPR (BioGRID) [PMID 32877691]; PGAP3 (IntAct/BioGRID) [PMID 26186194, 28514442, 33961781]; PHB2 (BioGRID) [PMID 32877691]; PLEKHA4 (BioGRID) [PMID 31091453]; PNPLA8 (BioGRID) [PMID 32877691]; PNPT1 (IntAct/BioGRID) [PMID 28514442, 32877691, 33961781]; POLDIP2 (BioGRID) [PMID 32877691]; POLG (BioGRID) [PMID 32877691]; POLRMT (BioGRID) [PMID 32877691]; PPA2 (BioGRID) [PMID 32877691]; PPIF (BioGRID) [PMID 32877691]; PRB3 (IntAct/BioGRID) [PMID 32296183]; PRDX3 (BioGRID) [PMID 32877691]; PRKN (BioGRID) [PMID 35256949, 35509820]; PRNP (BioGRID) [PMID 36543142]; PRORP (BioGRID) [PMID 32877691]; PRRT2 (IntAct/BioGRID) [PMID 26186194, 28514442, 33961781]; PTCD3 (BioGRID) [PMID 32877691]; PTN (IntAct/BioGRID) [PMID 16169070]; PYCR1 (BioGRID) [PMID 32877691]; PYCR2 (BioGRID) [PMID 32877691]; QRSL1 (BioGRID) [PMID 32877691]; RAMP3 (BioGRID) [PMID 33961781]; RAP1A (IntAct/BioGRID) [PMID 28514442].
TBRG4 interacts with RBMX (BioGRID) [PMID 32877691]; RBMXL1 (BioGRID) [PMID 32877691]; RCC1L (BioGRID) [PMID 27667664, 32877691]; RETREG3 (IntAct/BioGRID) [PMID 32296183]; RNF4 (BioGRID) [PMID 29180619]; RPS23 (BioGRID) [PMID 32877691]; RTN4IP1 (BioGRID) [PMID 32877691]; SCAMP1 (IntAct/BioGRID) [PMID 32296183]; SDHA (BioGRID) [PMID 32877691]; SDHAF3 (BioGRID) [PMID 32877691]; SDHB (BioGRID) [PMID 32877691]; SEMA4C (BioGRID) [PMID 33961781]; SERBP1 (BioGRID) [PMID 33961781]; SFT2D1 (IntAct/BioGRID) [PMID 32296183]; SH3D19 (BioGRID) [PMID 32877691]; SHC1 (BioGRID) [PMID 32877691]; SHISAL1 (BioGRID) [PMID 33961781]; SHMT2 (BioGRID) [PMID 32877691]; SIRT4 (IntAct) [PMID 25525879]; SLC15A3 (IntAct/BioGRID) [PMID 30833792]; SLC18A2 (BioGRID) [PMID 33961781]; SLC30A9 (BioGRID) [PMID 32877691]; SLC39A9 (IntAct/BioGRID) [PMID 28514442]; SLIRP (BioGRID) [PMID 32877691]; SMAD4 (BioGRID) [PMID 31932471].
TBRG4 interacts with SRSF10 (BioGRID) [PMID 32877691]; SRSF9 (BioGRID) [PMID 32877691]; SSBP1 (BioGRID) [PMID 32877691]; STAU1 (BioGRID) [PMID 30948266]; STK19 (IntAct/BioGRID) [PMID 32296183]; STOML2 (BioGRID) [PMID 32877691]; SUCLA2 (BioGRID) [PMID 32877691]; SUCLG1 (BioGRID) [PMID 32877691]; SUPV3L1 (BioGRID) [PMID 32877691]; SYNGR1 (BioGRID) [PMID 33961781]; SYT6 (BioGRID) [PMID 33961781]; TACO1 (BioGRID) [PMID 32877691]; TFIP11 (IntAct/BioGRID) [PMID 32296183]; THEM4 (BioGRID) [PMID 32877691]; THG1L (BioGRID) [PMID 32877691]; TIMM44 (BioGRID) [PMID 32877691]; TIMMDC1 (BioGRID) [PMID 33961781]; TIPARP (BioGRID) [PMID 35439318]; TMEM239 (IntAct/BioGRID) [PMID 32296183]; TMEM43 (IntAct/BioGRID) [PMID 28514442]; TMEM9 (BioGRID) [PMID 33961781]; TNFRSF10A (IntAct/BioGRID) [PMID 30833792]; TNFRSF10D (IntAct/BioGRID) [PMID 32296183]; TNFSF8 (BioGRID) [PMID 33961781]; TRIM25 (BioGRID) [PMID 29117863].
TBRG4 interacts with TRIM67 (BioGRID) [PMID 36215168]; TRMT10C (BioGRID) [PMID 32877691]; TRMT11 (BioGRID) [PMID 32877691]; TRMT61B (BioGRID) [PMID 32877691]; TRUB2 (BioGRID) [PMID 32877691]; TSC22D1 (IntAct) [PMID 17353931]; TSFM (BioGRID) [PMID 32877691]; TWNK (BioGRID) [PMID 32877691]; UNC93B1 (IntAct/BioGRID) [PMID 30833792]; UQCC1 (BioGRID) [PMID 32877691]; VARS2 (BioGRID) [PMID 32877691]; VIPR1 (BioGRID) [PMID 33961781]; VIPR2 (IntAct/BioGRID) [PMID 28514442, 33961781]; VWA8 (BioGRID) [PMID 32877691]; WARS2 (BioGRID) [PMID 32877691]; WDR83 (BioGRID) [PMID 33961781]; WIF1 (BioGRID) [PMID 33961781]; YARS2 (BioGRID) [PMID 32877691, 33961781].